# platelet dense tubular network

Organism: Canis lupus familiaris
Source: Gene Ontology annotations
Aspect: cellular component
Evidence codes: IEA electronic annotation

A network of membrane-bounded compartments found in blood platelets, where they regulate platelet activation by sequestering or releasing calcium. The dense tubular network exists as thin elongated membranes in resting platelets, and undergoes a major ultrastructural change, to a rounded vesicular form, upon addition of thrombin.

Genes annotated directly (2):
- F2R (coagulation factor II thrombin receptor): located in, IEA
- SERPINA5 (serpin family A member 5): located in, IEA

Further genes annotated to more specific terms (2):
EHD1, DMTN

Identifier: GO:0031094
Parent terms: is a intracellular membrane-bounded organelle
Child terms with annotated genes: platelet dense tubular network membrane (2)
